Organism: Rattus norvegicus
Source: Rat Genome Database disease ontology annotations
Evidence codes: ISO sequence orthology

Genes annotated directly (1):
- Ung (uracil-DNA glycosylase): ISO from OMIM; ISO from ClinVar PMID:12958596

Disease: immunodeficiency with hyper IgM type 5
A hyper IgM syndrome that is characterized by normal or increased serum IgM concentrations associated with low or absent serum IgG, IgA, and IgE concentrations, indicating a defect in the class-switch recombination (CSR) process that has material basis in homozygous or compound heterozygous mutation in the UNG gene on chromosome 12q23-q24.1.
Identifier: DOID:0060759
Synonyms: HIGM5; HIGM5 syndrome; hyper IgM immunodeficiency syndrome type 5; hyper-IgM syndrome 5; hyper-IgM syndrome due to UNG deficiency; hyper-IgM syndrome due to uracil N-glycosylase
Parent terms: is a autosomal recessive disease; is a hyper IgM syndrome; is a Hypergammaglobulinemia
